# SN32976

Organism: Homo sapiens
Source: Probes & Drugs

Targets (4):
- PIK3CD (phosphatidylinositol-4,5-bisphosphate 3-kinase catalytic subunit delta): cellular pActivity 6.69
- PIK3CA (phosphatidylinositol-4,5-bisphosphate 3-kinase catalytic subunit alpha): cellular pActivity 8.28
- PIK3CB (phosphatidylinositol-4,5-bisphosphate 3-kinase catalytic subunit beta): cellular pActivity 6.13
- PIK3R1 (phosphoinositide-3-kinase regulatory subunit 1): cellular pActivity 6.13
